# Dermatitis, Phototoxic

Organism: Homo sapiens
Source: Enrichr library DisGeNET
Set type: genes associated with a disease
Resource: https://www.disgenet.org

Genes (13):
- ABCB1 (ATP binding cassette subfamily B member 1)
- ABCG2 (ATP binding cassette subfamily G member 2 (JR blood group))
- BCL2 (BCL2 apoptosis regulator)
- CAT (catalase)
- COL11A2 (collagen type XI alpha 2 chain)
- FCGR3A (Fc gamma receptor IIIa)
- GNRH1 (gonadotropin releasing hormone 1)
- NOC2L (NOC2 like nucleolar associated transcriptional repressor)
- PARP1 (poly(ADP-ribose) polymerase 1)
- PDE4B (phosphodiesterase 4B)
- SNAP25 (synaptosome associated protein 25)
- TBC1D9 (TBC1 domain family member 9)
- XPC (XPC complex subunit, DNA damage recognition and repair factor)
